GO term: basement membrane assembly
Species: Homo sapiens
Database: Gene Ontology annotations
Description: The aggregation, arrangement and bonding together of a set of components to form a basement membrane, a part of the extracellular region that consists of a thin layer of dense material found in various animal tissues interposed between the cells and the adjacent connective tissue.
Identifier: GO:0070831
Parent terms: is a basement membrane organization; is a extracellular matrix assembly
Aspect: biological process
Evidence codes: IBA biological aspect of ancestor; IEA electronic annotation; IMP mutant phenotype; ISS sequence or structural similarity; NAS non-traceable author statement

Genes annotated directly (5):
- NTN4 (netrin 4): involved in, IBA
- COL8A2 (collagen type VIII alpha 2 chain): involved in, NAS PMID:29853175
- COL8A1 (collagen type VIII alpha 1 chain): involved in, NAS PMID:29853175
- RAMP2 (receptor activity modifying protein 2): involved in, ISS
- PXDN (peroxidasin): acts upstream of, IMP PMID:32543734 | involved in, IMP PMID:25708780; IMP PMID:27697841; IMP PMID:32571911; ISS; 3 more

Complexes and other annotated entities (3):
- Collagen type VIII trimer variant 1: involved in, NAS PMID:29853175
- Collagen type VIII trimer variant 2: involved in, NAS PMID:29853175
- Collagen type VIII trimer variant 3: involved in, NAS PMID:29853175
